ELOF1
Homo sapiens, miEAA, miRTarBase mature

microRNAs (16):
hsa-miR-1237-5p hsa-miR-2277-3p hsa-miR-329-3p hsa-miR-362-3p hsa-miR-3941 hsa-miR-4301 hsa-miR-4488 hsa-miR-4504 hsa-miR-4697-5p hsa-miR-542-3p hsa-miR-603 hsa-miR-6798-5p hsa-miR-6805-5p hsa-miR-7974 hsa-miR-8485 hsa-miR-92a-3p
